# Secretory Progenitor cell:Large Intestine

Organism: Homo sapiens
Source: Enrichr library CellMarker Augmented 2021
Set type: marker genes of a cell type
Resource: http://biocc.hrbmu.edu.cn/CellMarker/

Genes (16):
ITGAX C1orf174 L3MBTL2 STAB1 MBTPS1 NRIP2 APOE ARHGAP4 MECOM PLXND1 SFXN1 TYMP SYNE1 FAN1 PJA1 YARS1
